Organism: Caenorhabditis elegans
Source: WormEnrichr library GO Biological Process AutoRIF
Set type: genes linked to the term through PubMed papers that mention both

Genes (32):
alh-12, dim-1, prmt-1, saps-1, mbk-2, nmy-2, pcn-1, lgg-1, cdk-1, daf-16, lev-11, mpk-1, lin-5, ser-5, let-60, gpd-3, pph-6, sir-2.1, mcm-7, daf-2, pie-1, egg-4, age-1, lin-45, egg-5,
cdk-9, lin-1, ser-2, spt-4, spt-5, dkf-1, gpr-1

Gene set: positive regulation of phosphorylation (GO:0042327)
